Structure: AIZR
Species: Caenorhabditis elegans
Database: Alliance of Genome Resources curated wild-type expression
Description: Amphid interneuron
Identifier: WBbt:0003957
Parent terms: is a lateral ganglion right neuron; is a AIZ; is a head neuron; is a embryonic cell

Genes expressed here (47):
- acc-2 (Acetylcholine-gated chloride channel subunit acc-2): (Nematoda Life Stage, in situ reporter) PMID:33378642; (Nematoda Life Stage, in situ reporter) PMID:26705699
- cam-1 (Tyrosine-protein kinase receptor cam-1): (Nematoda Life Stage, in situ reporter) PMID:10556063
- ceh-100 (Homeobox domain-containing protein): (L4 larva Ce, expression assay) PMID:32814896
- ceh-16 (Homeobox protein engrailed-like ceh-16): (L4 larva Ce, in situ reporter) PMID:32814896
- ceh-20 (Homeobox protein ceh-20): (L4 larva Ce, expression assay) PMID:32814896
- ceh-21 (Homeobox protein ceh-21): (L4 larva Ce, in situ reporter) PMID:32814896
- ceh-30 (Homeobox protein ceh-30): (L4 larva Ce, in situ reporter) PMID:32814896
- ceh-38 (Homeobox protein ceh-38;One cut domain family member): (L4 larva Ce, in situ reporter) PMID:32814896
- ceh-39 (Homeobox protein ceh-39): (L4 larva Ce, in situ reporter) PMID:32814896
- ceh-41 (Homeobox domain-containing protein): (L4 larva Ce, in situ reporter) PMID:32814896
- ceh-43 (Homeobox domain-containing protein;Homeobox protein ceh-43): (L4 larva Ce, in situ reporter) PMID:32814896
- ceh-44 (Homeobox protein cut-like ceh-44): (L4 larva Ce, expression assay) PMID:32814896
- ceh-48 (One cut domain family member): (L4 larva Ce, in situ reporter) PMID:32814896
- ceh-58 (Homeobox domain-containing protein): (L4 larva Ce, expression assay) PMID:32814896
- ceh-74 (Homeobox domain-containing protein): (L4 larva Ce, in situ reporter) PMID:32814896
- ceh-82 (Homeobox domain-containing protein): (L4 larva Ce, in situ reporter) PMID:32814896
- ceh-88 (Homeobox domain-containing protein): (L4 larva Ce, in situ reporter) PMID:32814896
- cnb-1 (EF-hand domain-containing protein;Protein phosphatase 2B regulatory subunit cnb-1): (Nematoda Life Stage, in situ reporter) PMID:11879652
- coel-1 (Tubulin-specific chaperone cofactor E-like protein): (Nematoda Life Stage, in situ reporter) PMID:24098140
- cog-1 (Homeobox domain-containing protein): (L4 larva Ce, in situ reporter) PMID:32814896
- eat-4 (Major facilitator superfamily (MFS) profile domain-containing protein;putative vesicular glutamate transporter eat-4): (Nematoda Life Stage, in situ reporter) PMID:21304490; (Nematoda Life Stage, in situ reporter) PMID:24243022; 1 more
- exc-7 (RRM domain-containing protein): (newly molted young adult hermaphrodite Ce, expression assay) PMID:32550450
- flp-12 (FMRF-Like Peptide): (Nematoda Life Stage, in situ reporter) PMID:33378642
- flp-22 (SPSAKWMRF-amide 3): (Nematoda Life Stage, in situ reporter) PMID:15236235
- gab-1 (Gamma-aminobutyric acid receptor subunit beta): (Nematoda Life Stage, in situ reporter) PMID:27740909
- glr-4 (GLutamate Receptor family (AMPA)): (Nematoda Life Stage, in situ reporter) PMID:33378642
- gpa-3 (Guanine nucleotide-binding protein alpha-3 subunit): (Nematoda Life Stage, in situ reporter) PMID:9055081; (Nematoda Life Stage, in situ reporter) PMID:33378642
- gtr-1 (G_PROTEIN_RECEP_F1_2 domain-containing protein): (Nematoda Life Stage, in situ reporter) PMID:23554491
- inx-19 (Innexin-19): (Nematoda Life Stage, in situ reporter) PMID:17512411; (Nematoda Life Stage, in situ reporter) PMID:23093425
- kal-1 (WAP-type 'four-disulfide core): (Nematoda Life Stage, in situ reporter) PMID:11983919; (Nematoda Life Stage, in situ reporter) PMID:11493519
- kin-29 (Serine/threonine-protein kinase kin-29): (Nematoda Life Stage, in situ reporter) PMID:11832225
- lgc-37 (Ligand-Gated ion Channel): (Nematoda Life Stage, in situ reporter) PMID:27740909
- lgc-38 (Gamma-aminobutyric acid receptor subunit beta): (Nematoda Life Stage, in situ reporter) PMID:27740909
- lin-11 (Protein lin-11): (L4 larva Ce, in situ reporter) PMID:28215941; (Nematoda Life Stage, expression assay) PMID:11493519; 3 more
- lin-41 (Protein lin-41): (Nematoda Life Stage, expression assay) PMID:35622497
- mod-1 (Serotonin-gated chloride channel mod-1): (Nematoda Life Stage, in situ reporter) PMID:22491324; (Nematoda Life Stage, in situ reporter) PMID:19193891
- nmur-1 (G-protein coupled receptors family 1 profile domain-containing protein): (Nematoda Life Stage, in situ reporter) PMID:32350283
- npr-2 (G-protein coupled receptors family 1 profile domain-containing protein): (Nematoda Life Stage, in situ reporter) PMID:25527285
- ntc-1 (Nematocin): (Nematoda Life Stage, in situ reporter) PMID:23112335
- odr-2 (Homolog of Odr-2 (Two);Protein quiver;Protein sleepless): (Nematoda Life Stage, in situ reporter) PMID:33378642; (Nematoda Life Stage, in situ reporter) PMID:11139503
- pkc-1 (Protein kinase C;Protein kinase C-like 1B): (Nematoda Life Stage, in situ reporter) PMID:15920475
- ser-2 (G-protein coupled receptors family 1 profile domain-containing protein;Tyramine receptor Ser-2): (Nematoda Life Stage, in situ reporter) PMID:15569254; (Nematoda Life Stage, in situ reporter) PMID:14568548
- tax-6 (Serine/threonine-protein phosphatase 2B catalytic subunit): (Nematoda Life Stage, in situ reporter) PMID:11879652
- unc-62 (Homeobox protein unc-62): (L4 larva Ce, in situ reporter) PMID:32814896
- unc-86 (Transcription factor unc-86): (Nematoda Life Stage, in situ reporter) PMID:33378642; (L4 larva Ce, expression assay) PMID:32814896; 1 more
- zag-1 (Zinc finger E-box-binding homeobox protein zag-1): (L4 larva Ce, in situ reporter) PMID:32814896; (Nematoda Life Stage, in situ reporter) PMID:30291162
- zfh-2 (Zinc Finger and Homeobox;Zinc finger homeobox protein 4;Zinc finger protein): (L4 larva Ce, expression assay) PMID:32814896
